# miR-342-3p (seed CUCACAC)

Organism: Homo sapiens
Source: TargetScanHuman 8.0
Method: default predictions from seed matches in 3' UTRs; a lower score predicts stronger repression

Members: hsa-miR-342-3p UCUCACACAGAAAUCGCACCCGU

Cumulative weighted context++ score -0.4 or lower (13):
DTNBP1 ID4 MRFAP1 KDM6B BTN2A1 DDX49 OSER1 EPC1 MATN1 UBE2D2 TASOR RGS4 GXYLT1

Score from -0.4 to -0.2 (62):
- AFP (alpha fetoprotein)
- AKIRIN1 (akirin 1)
- AP2M1 (adaptor related protein complex 2 subunit mu 1)
- ARHGAP44 (Rho GTPase activating protein 44)
- BCL2L1 (BCL2 like 1)
- CA12 (carbonic anhydrase 12)
- CAMKV (CaM kinase like vesicle associated)
- CASP2 (caspase 2)
- CLEC7A (C-type lectin domain containing 7A)
- CTBP2 (C-terminal binding protein 2)
- DDX50 (DExD-box helicase 50)
- EDA (ectodysplasin A)
- EP300 (EP300 lysine acetyltransferase)
- FAM241B (family with sequence similarity 241 member B)
- FAM53C (family with sequence similarity 53 member C)
- FOSB (FosB proto-oncogene, AP-1 transcription factor subunit)
- FOXQ1 (forkhead box Q1)
- FRMD3 (FERM domain containing 3)
- FUT8 (fucosyltransferase 8)
- GID8 (GID complex subunit 8 homolog)
- GOLM1 (golgi membrane protein 1)
- INHBA (inhibin subunit beta A)
- IRF1 (interferon regulatory factor 1)
- KCNA4 (potassium voltage-gated channel subfamily A member 4)
- LMX1A (LIM homeobox transcription factor 1 alpha)
- LRP8 (LDL receptor related protein 8)
- LRRC57 (leucine rich repeat containing 57)
- METTL21A (methyltransferase 21A, HSPA lysine)
- MMS19 (MMS19 cytosolic iron-sulfur assembly component)
- MTDH (metadherin)
- NBEA (neurobeachin)
- NDUFA11 (NADH:ubiquinone oxidoreductase subunit A11)
- NEURL1B (neuralized E3 ubiquitin protein ligase 1B)
- NKX2-2 (NK2 homeobox 2)
- NOMO2 (NODAL modulator 2)
- NRF1 (nuclear respiratory factor 1)
- OPHN1 (oligophrenin 1)
- P4HA2 (prolyl 4-hydroxylase subunit alpha 2)
- PAOX (polyamine oxidase)
- PDGFRA (platelet derived growth factor receptor alpha)
- PIWIL2 (piwi like RNA-mediated gene silencing 2)
- PKDCC (protein kinase domain containing, cytoplasmic)
- PRIMA1 (proline rich membrane anchor 1)
- RASAL2 (RAS protein activator like 2)
- RP11-644F5.10
- SAMD7 (sterile alpha motif domain containing 7)
- SLC16A1 (solute carrier family 16 member 1)
- SPOCK2 (SPARC (osteonectin), cwcv and kazal like domains proteoglycan 2)
- SYNPO2L (synaptopodin 2 like)
- TBR1 (T-box brain transcription factor 1)
- TBX18 (T-box transcription factor 18)
- TFDP2 (transcription factor Dp-2)
- TXK (TXK tyrosine kinase)
- UBE2L3 (ubiquitin conjugating enzyme E2 L3)
- UQCC1 (ubiquinol-cytochrome c reductase complex assembly factor 1)
- USP13 (ubiquitin specific peptidase 13)
- VSIG8 (V-set and immunoglobulin domain containing 8)
- WBP1L (WW domain binding protein 1 like)
- WDR77 (WD repeat domain 77)
- XKRX (XK related X-linked)
- YARS2 (tyrosyl-tRNA synthetase 2)
- ZIC4 (Zic family zinc finger 4)

Score weaker than -0.2, or not scored (244):
AAMP, ABI2, ABRAXAS2, ADGRG2, AFF1, AGFG1, AKT2, AL161915.1, ANKRD17, ANKRD52, APBB2, ARHGAP19-SLIT1, ARMCX3, ATP5MC3, ATXN1L, BCL2, BCLAF3, BEND4, BHLHE41, BMP2K, BMPR2, BSN, BTBD7, C19orf25, CACNA1C,
CAMK2N1, CAMKK2, CAPN7, CAVIN1, CBX5, CCDC171, CCDC184, CCNT2, CD180, CDK6, CDYL2, CEBPG, CELF1, CFL2, CHRM3, CNNM2, COLGALT2, CPSF7, CSF1, CSK, CUX2, CYP26B1, DCX, DDX3X, DGCR2,
DLGAP4, DMBX1, DNAJB14, DNAJC6, DNM1, DNM3, DRC5, DSCAM, DUSP16, DUSP6, DYRK2, EDC3, EDNRA, EEA1, EHF, EPM2AIP1, EPN2, EXT1, FAF1, FAHD2A, FAM222A, FBXL20, FBXL3, FBXO32, FGF10,
FHDC1, FIGN, FLNC, FOSL2, FRMD4A, FXYD3, FZD5, GCNT3, GFRA1, GLG1, GMEB1, GOSR1, GP5, GPC4, GPR75, GRIN1, GRIN2D, GSPT1, HARS1, HAT1, HIP1, HOXD9, HSD17B8, HUNK, HYCC2,
IFFO2, INO80, INO80D, IPO5, IPO9, ITPRIPL2, JCAD, KAT7, KCMF1, KCNE4, KDM2A, KLF13, KLF7, KLHL18, KLHL24, KMT2A, KMT2D, KMT5B, KPNA6, LDAH, LRRC15, LRRC4, LSAMP, MAGIX, MBNL3,
MDM4, METTL8, MEX3A, MINK1, MLC1, MLLT6, MMAB, MORC2, MSANTD3, MSI1, MYLK3, MYORG, NCKAP1, NCOA7, NDEL1, NECTIN4, NEO1, NFAM1, NKAP, NPEPPS, NRIP3, NSD1, NUCKS1, OLFML2A, OTUD4,
P2RX6, PAX5, PAX7, PCDH17, PCIF1, PDE3B, PDLIM2, PIK3IP1, PLAA, PLEKHH2, PLEKHM3, PMF1-BGLAP, POLH, POU3F1, PPFIA4, PPP2R5E, PRKAA2, PSMD12, PSME3IP1, PTPRN2, PYGB, RAB3C, RAP2B, RASA1, RASSF1,
RASSF4, RBM20, RCC2, RFX3, RGP1, RMND5A, RP11-480I12.4, RPRD1A, RPS6KA1, RSBN1, RTL10, SAMD4A, SARM1, SEC31B, SEPTIN11, SERPINE1, SESTD1, SETD7, SGMS2, SH2B1, SH2D4B, SLC10A6, SLC41A2, SLC5A3, SMTNL2,
SNAP25, SORL1, SOX6, SP8, SPRED3, STRN, SV2A, TACC1, TANC2, TBC1D1, TBX15, TCF12, TFEB, THAP1, TIA1, TMEM179, TMEM98, TNPO3, TRMT2A, TRMT6, TTBK2, UBE2G1, UBN1, UCN2, UPF1,
VKORC1L1, WDR37, WDR5B, WTIP, XRCC5, YIPF2, YPEL1, ZBTB26, ZBTB4, ZBTB5, ZDHHC9, ZFP69B, ZFR, ZNF226, ZNF280C, ZNF641, ZNF652, ZNRF3, ZZZ3
